# SB 203580

Organism: Homo sapiens
Source: Probes & Drugs

Targets (107):
- ABL1 (ABL proto-oncogene 1, non-receptor tyrosine kinase): biochemical pActivity 5.5
- ACVR1B (activin A receptor type 1B): biochemical pActivity 5.52
- ADORA1 (adenosine A1 receptor): cellular pActivity 5.64
- ADORA2A (adenosine A2a receptor): cellular pActivity 5.34
- ALDH1A1 (aldehyde dehydrogenase 1 family member A1): biochemical pActivity 4.5
- ALOX15 (arachidonate 15-lipoxygenase): biochemical pActivity 4.7
- ALOX5 (arachidonate 5-lipoxygenase): biochemical pActivity 7.1; cellular pActivity 4.24
- BMPR1B (bone morphogenetic protein receptor type 1B): biochemical pActivity 5.48
- BRAF (B-Raf proto-oncogene, serine/threonine kinase): biochemical pActivity 6.22
- CDC42BPA (CDC42 binding protein kinase alpha): biochemical pActivity 5.21
- CDC42BPB (CDC42 binding protein kinase beta): biochemical pActivity 5.57
- CDC42BPG (CDC42 binding protein kinase gamma): biochemical pActivity 6.4
- CDPK1: biochemical pActivity 6.07
- CHRM1 (cholinergic receptor muscarinic 1): cellular pActivity 5.28
- CIT (citron rho-interacting serine/threonine kinase): biochemical pActivity 6.38
- COQ8B (coenzyme Q8B): biochemical pActivity 5.51
- CSNK1A1 (casein kinase 1 alpha 1): biochemical pActivity 6.81
- CSNK1A1L (casein kinase 1 alpha 1 like): biochemical pActivity 5.77
- CSNK1D (casein kinase 1 delta): biochemical pActivity 7.38
- CSNK1E (casein kinase 1 epsilon): biochemical pActivity 7.0
- CYP1A2 (cytochrome P450 family 1 subfamily A member 2): biochemical pActivity 5.8; cellular pActivity 5.7
- CYP2C19 (cytochrome P450 family 2 subfamily C member 19): biochemical pActivity 7.4; cellular pActivity 6.1
- CYP2C9 (cytochrome P450 family 2 subfamily C member 9): biochemical pActivity 5.7; cellular pActivity 6.0
- CYP2D6 (cytochrome P450 family 2 subfamily D member 6 (gene/pseudogene)): biochemical pActivity 4.4; cellular pActivity 5.7
- CYP3A4 (cytochrome P450 family 3 subfamily A member 4): biochemical pActivity 6.1
- DDR1 (discoidin domain receptor tyrosine kinase 1): biochemical pActivity 6.0
- DDR2 (discoidin domain receptor tyrosine kinase 2): biochemical pActivity 5.3
- DUSP4 (dual specificity phosphatase 4): biochemical pActivity 6.98
- EGFR (epidermal growth factor receptor): biochemical pActivity 5.77
- EPHA6 (EPH receptor A6): biochemical pActivity 5.92
- EPHB2 (EPH receptor B2): biochemical pActivity 5.14
- EPHB6 (EPH receptor B6): biochemical pActivity 5.51
- ERBB2 (erb-b2 receptor tyrosine kinase 2): cellular pActivity 4.72
- ERBB4 (erb-b2 receptor tyrosine kinase 4): biochemical pActivity 5.32
- FLT4 (fms related receptor tyrosine kinase 4): biochemical pActivity 5.2
- FPR3 (formyl peptide receptor 3): cellular pActivity 5.32
- FRK (fyn related Src family tyrosine kinase): biochemical pActivity 5.75
- GAK (cyclin G associated kinase): inhibitor; biochemical pActivity 7.41
- GCGR (glucagon receptor): biochemical pActivity 7.43
- GSK3B (glycogen synthase kinase 3 beta): biochemical pActivity 5.77
- HPGD (15-hydroxyprostaglandin dehydrogenase): biochemical pActivity 4.55
- HSD17B10 (hydroxysteroid 17-beta dehydrogenase 10): biochemical pActivity 4.5
- HTR4 (5-hydroxytryptamine receptor 4): biochemical pActivity 5.36
- KDM4E (lysine demethylase 4E): biochemical pActivity 4.53
- KMT2A (lysine methyltransferase 2A): biochemical pActivity 4.4
- LCK (LCK proto-oncogene, Src family tyrosine kinase): biochemical pActivity 5.46
- LEF: biochemical pActivity 4.7
- MAP2K1 (mitogen-activated protein kinase kinase 1): biochemical pActivity 4.21
- MAP2K2 (mitogen-activated protein kinase kinase 2): biochemical pActivity 4.21
- MAP2K5 (mitogen-activated protein kinase kinase 5): biochemical pActivity 5.85
- MAP3K20 (mitogen-activated protein kinase kinase kinase 20): biochemical pActivity 5.36
- MAP4K4 (mitogen-activated protein kinase kinase kinase kinase 4): biochemical pActivity 5.43
- MAPK-1: biochemical pActivity 7.0
- MAPK1 (mitogen-activated protein kinase 1): biochemical pActivity 4.75
- MAPK10 (mitogen-activated protein kinase 10): biochemical pActivity 7.2
- MAPK11 (mitogen-activated protein kinase 11): biochemical pActivity 6.87; cellular pActivity 7.14
- MAPK12 (mitogen-activated protein kinase 12): biochemical pActivity 6.87; cellular pActivity 7.14
- MAPK13 (mitogen-activated protein kinase 13): biochemical pActivity 6.87; cellular pActivity 7.14
- MAPK14 (mitogen-activated protein kinase 14): inhibitor; biochemical pActivity 8.0; cellular pActivity 7.46
- MAPK8 (mitogen-activated protein kinase 8): biochemical pActivity 5.92
- MAPK9 (mitogen-activated protein kinase 9): biochemical pActivity 6.54
- MEN1 (menin 1): biochemical pActivity 4.4
- MET (MET proto-oncogene, receptor tyrosine kinase): biochemical pActivity 5.1
- MINK1 (misshapen like kinase 1): biochemical pActivity 5.6
- NLK (nemo like kinase): biochemical pActivity 7.6
- P2RX7 (purinergic receptor P2X 7): biochemical pActivity 5.3
- PDE5A (phosphodiesterase 5A): cellular pActivity 4.94
- PIP5K1C (phosphatidylinositol-4-phosphate 5-kinase type 1 gamma): biochemical pActivity 5.58
- PRKACA (protein kinase cAMP-activated catalytic subunit alpha): biochemical pActivity 4.3
- PRKACB (protein kinase cAMP-activated catalytic subunit beta): biochemical pActivity 4.3
- PRKACG (protein kinase cAMP-activated catalytic subunit gamma): biochemical pActivity 4.3
- PRKCA (protein kinase C alpha): biochemical pActivity 4.12
- PRKCB (protein kinase C beta): biochemical pActivity 4.12
- PRKCD (protein kinase C delta): biochemical pActivity 4.12
- PRKCE (protein kinase C epsilon): biochemical pActivity 4.12
- PRKCG (protein kinase C gamma): biochemical pActivity 4.12
- PRKCH (protein kinase C eta): biochemical pActivity 4.12
- PRKCI (protein kinase C iota): biochemical pActivity 4.12
- PRKCQ (protein kinase C theta): biochemical pActivity 4.12
- PRKCZ (protein kinase C zeta): biochemical pActivity 4.12
- PRKD1 (protein kinase D1): biochemical pActivity 4.12
- PRKD2 (protein kinase D2): biochemical pActivity 5.2
- PRKD3 (protein kinase D3): biochemical pActivity 4.12
- PTGS1 (prostaglandin-endoperoxide synthase 1): biochemical pActivity 5.7
- PTK6 (protein tyrosine kinase 6): biochemical pActivity 5.41
- RAF1 (Raf-1 proto-oncogene, serine/threonine kinase): biochemical pActivity 6.34
- RIPK2 (receptor interacting serine/threonine kinase 2): biochemical pActivity 7.11; cellular pActivity 6.6
- RPS6KA1 (ribosomal protein S6 kinase A1): biochemical pActivity 6.5
- RPS6KA6 (ribosomal protein S6 kinase A6): biochemical pActivity 6.6
- SIK2 (salt inducible kinase 2): biochemical pActivity 6.0
- SIK3 (SIK family kinase 3): biochemical pActivity 5.41
- SLK (STE20 like kinase): biochemical pActivity 5.43
- SRC (SRC proto-oncogene, non-receptor tyrosine kinase): biochemical pActivity 5.28
- STK32A (serine/threonine kinase 32A): biochemical pActivity 5.89
- STK32B (serine/threonine kinase 32B): biochemical pActivity 5.68
- STK36 (serine/threonine kinase 36): biochemical pActivity 5.89
- TBXAS1 (thromboxane A synthase 1): cellular pActivity 6.31
- TEK (TEK receptor tyrosine kinase): biochemical pActivity 4.7
- TGFBR1 (transforming growth factor beta receptor 1): biochemical pActivity 5.15
- TGFBR2 (transforming growth factor beta receptor 2): biochemical pActivity 5.75
- TNIK (TRAF2 and NCK interacting kinase): biochemical pActivity 6.09
- TNNI3K (TNNI3 interacting kinase): biochemical pActivity 5.46
- TSHR (thyroid stimulating hormone receptor): biochemical pActivity 4.4
- TTK (TTK protein kinase): biochemical pActivity 5.6
- TXK (TXK tyrosine kinase): biochemical pActivity 5.35
- TYK2 (tyrosine kinase 2): biochemical pActivity 5.7
- TYR (tyrosinase): cellular pActivity 7.47
